# integral component of postsynaptic density membrane

Organism: Homo sapiens
Source: SynGO expert annotations, shown on human orthologs

Genes annotated directly (113):
- IGSF11 (immunoglobulin superfamily member 11): (Intact tissue, Cultured neurons, Antibody, Western blot, Biochemical fractionation, Confocal) PMID 26595655
- ATP2B2 (ATPase plasma membrane Ca2+ transporting 2): (Intact tissue, Antibody, Electron Microscopy) PMID 20678993
- SLC30A1 (solute carrier family 30 member 1): (Intact tissue, Antibody, Electron Microscopy, Confocal, Western blot, Biochemical fractionation) PMID 24602382
- ADGRB3 (adhesion G protein-coupled receptor B3): (Intact tissue, Antibody, Electron Microscopy) PMID 25611509
- NETO2 (neuropilin and tolloid like 2): (Intact tissue, Antibody, Western blot, Biochemical fractionation) PMID 23236500
- RTN4 (reticulon 4): (Intact tissue, Antibody, Electron Microscopy) PMID 24966370
- SORCS3 (sortilin related VPS10 domain containing receptor 3): (Intact tissue, Antibody, Western blot, Biochemical fractionation, IP + WB/MSMS) PMID 24069373
- LRRC4B (leucine rich repeat containing 4B): (Intact tissue, Antibody, Western blot, Biochemical fractionation) PMID 19252495
- SEMA4B (semaphorin 4B): (Intact tissue, Cultured neurons, Non-neuronal tissue, Over-expression, Antibody, Confocal, IP + WB/MSMS) PMID 15978582
- DRD3 (dopamine receptor D3): (Intact tissue, Antibody, Electron Microscopy) PMID 23001156
- EFNB3 (ephrin B3): (Intact tissue, Cultured neurons, Antibody, Super resolution, IP + WB/MSMS) PMID 26479588
- CLSTN2 (calsyntenin 2): (Intact tissue, Antibody, Electron Microscopy) PMID 12498782
- ERBB4 (erb-b2 receptor tyrosine kinase 4): (Intact tissue, Antibody, Electron Microscopy, Confocal) PMID 20393464
- ASIC1 (acid sensing ion channel subunit 1): (Cultured neurons, Over-expression, Confocal) PMID 32996060
- GRIA4 (glutamate ionotropic receptor AMPA type subunit 4): (Intact tissue, Antibody, Electron Microscopy) PMID 11113346
- CLSTN3 (calsyntenin 3): (Intact tissue, Antibody, Electron Microscopy) PMID 12498782; (Intact tissue, Antibody, Western blot, Biochemical fractionation) PMID 24613359
- OPRD1 (opioid receptor delta 1): (Intact tissue, Antibody, Electron Microscopy) PMID 11312309
- SEMA4F (ssemaphorin 4F): (Intact tissue, Cultured neurons, Non-neuronal tissue, Cell-free system, Over-expression, Antibody, Confocal, Western blot, Biochemical fractionation, IP + WB/MSMS, Y2H) PMID 11483650
- NOTCH1 (notch receptor 1): (Intact tissue, Antibody, Electron Microscopy) PMID 26635527; (Cultured neurons, Antibody, Confocal, Biochemical fractionation, Western blot) PMID 21315255
- VANGL2 (VANGL planar cell polarity protein 2): (Cultured neurons, Non-neuronal tissue, Over-expression, Confocal) PMID 26257100; (Intact tissue, Antibody, Super resolution) PMID 34407949
- ADRA2A (adrenoceptor alpha 2A): (Intact tissue, Antibody, Electron Microscopy) PMID 9596526
- ASIC2 (acid sensing ion channel subunit 2): (Cultured neurons, Intact tissue, Genetic transformation, Western blot, Biochemical fractionation, Confocal) PMID 19571134
- GRIN2A (glutamate ionotropic receptor NMDA type subunit 2A): (Intact tissue, Antibody, Electron Microscopy) PMID 19726645
- CHRM4 (cholinergic receptor muscarinic 4): (Intact tissue, Antibody, Electron Microscopy) PMID 8182478
- CHRM1 (cholinergic receptor muscarinic 1): (Intact tissue, Antibody, Electron Microscopy) PMID 8182478
- NECTIN3 (nectin cell adhesion molecule 3): (Intact tissue, Antibody, Electron Microscopy, Western blot, Biochemical fractionation) PMID 11827984
- ADRA2C (adrenoceptor alpha 2C): (Intact tissue, Antagonist / agonist, Electron Microscopy) PMID 9552127
- NPTN (neuroplastin): (Intact tissue, Antibody, Western blot, Biochemical fractionation) PMID 3224275
- TMEM108 (transmembrane protein 108): (Cultured neurons, Antibody, Over-expression, Confocal, Biochemical fractionation, Western blot) PMID 28096412
- CNIH2 (cornichon family AMPA receptor auxiliary protein 2): (Intact tissue, Cultured neurons, Antibody, Confocal, Western blot, Biochemical fractionation) PMID 21172611
- SLITRK1 (SLIT and NTRK like family member 1): (Intact tissue, Cultured neurons, Antibody, Confocal, Western blot, Biochemical fractionation) PMID 27273464; (Intact tissue, Antibody, Western blot, Biochemical fractionation) PMID 23345436
- GSG1L (GSG1 like): (Intact tissue, Antibody, Electron Microscopy) PMID 22632720
- GRM1 (glutamate metabotropic receptor 1): (Intact tissue, Antibody, Electron Microscopy) PMID 8104433
- SLITRK3 (SLIT and NTRK like family member 3): (Intact tissue, Antibody, Western blot, Biochemical fractionation) PMID 23345436
- PTPRZ1 (protein tyrosine phosphatase receptor type Z1): (Intact tissue, Antibody, Electron Microscopy) PMID 15982644
- NRG1 (neuregulin 1): (Intact tissue, Antibody, Electron Microscopy) PMID 10686589
- GRIA2 (glutamate ionotropic receptor AMPA type subunit 2): (Intact tissue, Antibody, Electron Microscopy) PMID 14555717; (Intact tissue, Antibody, Electron Microscopy) PMID 28057533
- LRFN4 (leucine rich repeat and fibronectin type III domain containing 4): (Intact tissue, Antibody, Western blot, Biochemical fractionation) PMID 20410109
- IGSF9 (immunoglobulin superfamily member 9): (Cultured neurons, Antibody, Confocal, Biochemical fractionation, Western blot) PMID 15340156
- LRRTM3 (leucine rich repeat transmembrane neuronal 3): (Intact tissue, Cultured neurons, Over-expression, Antibody, Confocal, Western blot, Biochemical fractionation) PMID 26776509
- SYNDIG1 (synapse differentiation inducing 1): (Cultured neurons, Intact tissue, Antibody, Western blot, Biochemical fractionation, Confocal) PMID 20152115
- ITGA8 (integrin subunit alpha 8): (Intact tissue, Antibody, Electron Microscopy) PMID 8797161
- DCC (DCC netrin 1 receptor): (Intact tissue, Antibody, Electron Microscopy, Western blot, Biochemical fractionation) PMID 23291093
- ADAM22 (ADAM metallopeptidase domain 22): (Intact tissue, Antibody, Microscopy, Biochemical fractionation, IP + WB/MSMS) PMID 20133599; (Intact tissue, Cultured neurons, Non-neuronal tissue, Over-expression, Antibody, Confocal, Biochemical fractionation, IP + WB/MSMS) PMID 16990550
- NRCAM (neuronal cell adhesion molecule): (Intact tissue, Antibody, Confocal, Western blot, Biochemical fractionation) PMID 25143608
- LRRC7 (leucine rich repeat containing 7): (Intact tissue, Cultured neurons, Antibody, Confocal, Western blot, Biochemical fractionation) PMID 8824323
- GRID2 (glutamate ionotropic receptor delta type subunit 2): (Intact tissue, Antibody, Electron Microscopy) PMID 8987804; (Intact tissue, Genetic transformation, Antibody, Electron Microscopy) PMID 20395510
- GRIK3 (glutamate ionotropic receptor kainate type subunit 3): (Intact tissue, Antibody, Western blot, Biochemical fractionation) PMID 26448475
- PLPPR4 (phospholipid phosphatase related 4): (Intact tissue, Antibody, Electron Microscopy, Confocal, Western blot, Biochemical fractionation) PMID 19766573
- CHRNA7 (cholinergic receptor nicotinic alpha 7 subunit): (Intact tissue, Antagonist / agonist, Antibody, Electron Microscopy) PMID 23818597
- SLITRK5 (SLIT and NTRK like family member 5): (Cultured neurons, Antibody, Confocal, IP + WB/MSMS) PMID 26004511
- GRIN3A (glutamate ionotropic receptor NMDA type subunit 3A): (Intact tissue, Antibody, Electron Microscopy) PMID 35700736; (Intact tissue, Antibody, Electron Microscopy) PMID 16617342
- EPHA7 (EPH receptor A7): (Intact tissue, Antibody, Electron Microscopy) PMID 26780036
- LRRTM2 (leucine rich repeat transmembrane neuronal 2): (Intact tissue, Cultured neurons, Over-expression, Antibody, Wide-field fluorescence, Western blot, Biochemical fractionation) PMID 19285470
- CSMD2 (CUB and Sushi multiple domains 2): (Cultured neurons, Antibody, Confocal, Biochemical fractionation, Western blot) PMID 31068362
- ROBO2 (roundabout guidance receptor 2): (Cultured neurons, Intact tissue, Antibody, Confocal, Western blot, Biochemical fractionation) PMID 34686348
- P2RX4 (purinergic receptor P2X 4): (Intact tissue, Antibody, Electron Microscopy) PMID 11160443
- P2RX2 (purinergic receptor P2X 2): (Intact tissue, Antibody, Electron Microscopy) PMID 11160443; (Intact tissue, Antibody, Electron Microscopy) PMID 16330549
- GRID1 (glutamate ionotropic receptor delta type subunit 1): (Intact tissue, Antibody, Electron Microscopy) PMID 25001082
- LRRC4C (leucine rich repeat containing 4C): (Intact tissue, Antibody, Electron Microscopy) PMID 25411505
- LRRC4 (leucine rich repeat containing 4): (Intact tissue, Antibody, Electron Microscopy) PMID 25411505; (Intact tissue, Antibody, Electron Microscopy) PMID 16980967
- GRIN1 (glutamate ionotropic receptor NMDA type subunit 1): (Intact tissue, Antibody, Electron Microscopy) PMID 19726645; (Intact tissue, Antibody, Electron Microscopy) PMID 23159309
- NEO1 (neogenin 1): (Cell-free system, Intact tissue, Genetic transformation, Over-expression, Electrophysiology, Confocal) PMID 35544694
- IL1RAPL1 (interleukin 1 receptor accessory protein like 1): (Intact tissue, Cultured neurons, Antibody, Confocal, Protein-protein interaction) PMID 20096586
- KCNH1 (potassium voltage-gated channel subfamily H member 1): (Intact tissue, Cultured neurons, Antibody, Over-expression, Confocal, Western blot, Biochemical fractionation) PMID 24495567
- LRFN2 (leucine rich repeat and fibronectin type III domain containing 2): (Intact tissue, Non-neuronal tissue, Over-expression, Antibody, Western blot, Biochemical fractionation, IP + WB/MSMS) PMID 16495444
- LRRTM4 (leucine rich repeat transmembrane neuronal 4): (Cultured neurons, Antibody, Confocal) PMID 23911103
- GRIA1 (glutamate ionotropic receptor AMPA type subunit 1): (Intact tissue, Antibody, Electron Microscopy) PMID 15610164; (Intact tissue, Antibody, Electron Microscopy) PMID 14555717
- GRIA3 (glutamate ionotropic receptor AMPA type subunit 3): (Intact tissue, Antibody, Electron Microscopy) PMID 12761821
- GRIN2D (glutamate ionotropic receptor NMDA type subunit 2D): (Intact tissue, Antibody, Electron Microscopy) PMID 23159309
- EFNB2 (ephrin B2): (Intact tissue, Antibody, Electron Microscopy) PMID 14699416
- SCN8A (sodium voltage-gated channel alpha subunit 8): (Intact tissue, Antibody, Electron Microscopy) PMID 10779552
- PTPRT (protein tyrosine phosphatase receptor type T): (Intact tissue, Cultured neurons, Antibody, Confocal, Western blot, Biochemical fractionation) PMID 19816407
- PTPRF (protein tyrosine phosphatase receptor type F): (Intact tissue, Cultured neurons, Antibody, Confocal, Western blot, Biochemical fractionation) PMID 15750591
- CACNG7 (calcium voltage-gated channel auxiliary subunit gamma 7): (Intact tissue, Cultured neurons, Over-expression, Antibody, Western blot, Biochemical fractionation, IP + WB/MSMS, Protein-protein interaction) PMID 17475805
- LRFN5 (leucine rich repeat and fibronectin type III domain containing 5): (Intact tissue, Antibody, Western blot, Biochemical fractionation, IP + WB/MSMS) PMID 20410109
- LRP1 (LDL receptor related protein 1): (Cultured neurons, Intact tissue, Antibody, Electron Microscopy, Confocal, Western blot, Biochemical fractionation, IP + WB/MSMS) PMID 23760271
- KCNT1 (potassium sodium-activated channel subfamily T member 1): (Intact tissue, Antibody, Genetic transformation, Western blot, Biochemical fractionation, Whole-cell patch clamp) PMID 34664085
- RYK (receptor like tyrosine kinase): (Intact tissue, Antibody, Super resolution) PMID 34407949
- ELFN1 (extracellular leucine rich repeat and fibronectin type III domain containing 1): (Cultured neurons, Intact tissue, Over-expression, Antibody, Confocal, Biochemical fractionation, Western blot) PMID 25047565
- NLGN4X (neuroligin 4 X-linked): (Cultured neurons, Genetic transformation, Super resolution, Confocal) PMID 31257103
- CHRM3 (cholinergic receptor muscarinic 3): (Intact tissue, Antibody, Electron Microscopy) PMID 8182478
- GRIN2C (glutamate ionotropic receptor NMDA type subunit 2C): (Intact tissue, Antibody, Electron Microscopy) PMID 11422443
- LRFN3 (leucine rich repeat and fibronectin type III domain containing 3): (Intact tissue, Antibody, Western blot, Biochemical fractionation) PMID 27480238
- VDAC1 (voltage dependent anion channel 1): (Intact tissue, Antibody, Western blot, Biochemical fractionation) PMID 10208569
- KCNAB2 (potassium voltage-gated channel subfamily A regulatory beta subunit 2): (Intact tissue, Cultured neurons, Non-neuronal tissue, Over-expression, Antibody, Electron Microscopy, Confocal, IP + WB/MSMS, Y2H) PMID 24211303
- GRIN2B (glutamate ionotropic receptor NMDA type subunit 2B): (Intact tissue, Antibody, Electron Microscopy) PMID 23159309; (Intact tissue, Antibody, Electron Microscopy) PMID 19726645
- CELSR3 (cadherin EGF LAG seven-pass G-type receptor 3): (Intact tissue, Antibody, Super resolution) PMID 34407949
- SHISA9 (shisa family member 9): (Intact tissue, Cultured neurons, Over-expression, Antibody, Confocal, Western blot, Biochemical fractionation) PMID 20185686
- GRIN3B (glutamate ionotropic receptor NMDA type subunit 3B): (Intact tissue, Antibody, Electron Microscopy) PMID 23159309
- CACNG8 (calcium voltage-gated channel auxiliary subunit gamma 8): (Intact tissue, Antibody, Electron Microscopy) PMID 27076426; (Cultured neurons, Antibody, Super resolution) PMID 36429079; (Intact tissue, Antibody, Western blot, Biochemical fractionation) PMID 12771129
- GPR158 (G protein-coupled receptor 158): (Intact tissue, Genetic transformation, Antibody, Super resolution, Western blot, Biochemical fractionation) PMID 30290982
- SEMA4C (semaphorin 4C): (Cultured neurons, Intact tissue, Antibody, Western blot, Biochemical fractionation, Confocal) PMID 11134026
- CACNG3 (calcium voltage-gated channel auxiliary subunit gamma 3): (Intact tissue, Antibody, Electron Microscopy) PMID 27076426; (Intact tissue, Antibody, Western blot, Biochemical fractionation) PMID 12771129
- DRD5 (dopamine receptor D5): (Intact tissue, Antibody, Electron Microscopy) PMID 21749912
- SHISA6 (shisa family member 6): (Intact tissue, Cultured neurons, Over-expression, Antibody, Confocal, Western blot, Biochemical fractionation, FRET) PMID 26931375
- PTPRO (protein tyrosine phosphatase receptor type O): (Intact tissue, Cultured neurons, Antibody, Confocal, Western blot, Biochemical fractionation) PMID 28871037
- PRRT1 (proline rich transmembrane protein 1): (Cultured neurons, Antibody, Super resolution) PMID 36429079
- TMEM240 (transmembrane protein 240): (Intact tissue, Antibody, Electron Microscopy, Confocal) PMID 32002801
- CRHR1 (corticotropin releasing hormone receptor 1): (Intact tissue, Antibody, Electron Microscopy) PMID 15183503
- LRP8 (LDL receptor related protein 8): (Intact tissue, Cultured neurons, Non-neuronal tissue, Genetic transformation, Antibody, Over-expression, Electron Microscopy, Western blot, Biochemical fractionation, IP + WB/MSMS, Confocal) PMID 16102539
- CACNG2 (calcium voltage-gated channel auxiliary subunit gamma 2): (Intact tissue, Antibody, Electron Microscopy) PMID 27076426
- SLC16A7 (solute carrier family 16 member 7): (Intact tissue, Antibody, Electron Microscopy) PMID 15749979
- NSG2 (neuronal vesicle trafficking associated 2): (Cultured neurons, Intact tissue, Over-expression, Antibody, Confocal, IP + WB/MSMS) PMID 30680309
- ELFN2 (extracellular leucine rich repeat and fibronectin type III domain containing 2): (Intact tissue, Antibody, Biochemical fractionation, Western blot) PMID 31485013
- GRIK5 (glutamate ionotropic receptor kainate type subunit 5): (Intact tissue, Antibody, Electron Microscopy) PMID 12954862
- CLSTN1 (calsyntenin 1): (Intact tissue, Antibody, Electron Microscopy, Western blot, Biochemical fractionation) PMID 11161476
- STX1A (syntaxin 1A): (Intact tissue, Antibody, Electron Microscopy) PMID 26903802
- CACNG4 (calcium voltage-gated channel auxiliary subunit gamma 4): (Intact tissue, Antibody, Western blot, Biochemical fractionation) PMID 12771129
- LRFN1 (leucine rich repeat and fibronectin type III domain containing 1): (Intact tissue, Cultured neurons, Antibody, Confocal, Western blot, Biochemical fractionation, IP + WB/MSMS, Y2H) PMID 16630835
- NETO1 (neuropilin and tolloid like 1): (Intact tissue, Cultured neurons, Non-neuronal tissue, Over-expression, Antagonist / agonist, Confocal, Western blot, Biochemical fractionation, IP + WB/MSMS, Y2H) PMID 19243221
- ADCY1 (adenylate cyclase 1): (Intact tissue, Antibody, Confocal, Western blot, Biochemical fractionation) PMID 17335981
- NOTCH2 (notch receptor 2): (Intact tissue, Cultured neurons, Antibody, Antagonist / agonist, Confocal, Western blot, Mass-spectrometry) PMID 27565350

Identifier: GO:0099061
Parent terms: under postsynaptic density membrane
